PGK1 (Saccharomyces cerevisiae): relations recorded in curated interaction databases

PGK1 interacts with ACO1 (IntAct) [PMID 22034500]; ADH1 (IntAct) [PMID 16284124]; ADH2 (IntAct) [PMID 22034500]; ADH3 (IntAct) [PMID 22034500]; ALG12 (IntAct) [PMID 16429126]; BAT1 (IntAct) [PMID 22034500]; BAT2 (IntAct) [PMID 22034500]; CCT2 (IntAct) [PMID 19536198]; CCT3 (IntAct) [PMID 19536198]; CCT4 (IntAct) [PMID 19536198]; CCT6 (BioGRID) [PMID 18511909]; CCT8 (IntAct) [PMID 19536198]; CDC21 (BioGRID) [PMID 25172955]; CHS1 (IntAct/BioGRID) [PMID 16429126]; CYC1 (IntAct) [PMID 16284124]; DNA2 (IntAct) [PMID 16429126]; DSN1 (BioGRID) [PMID 21107429]; ENO1 (IntAct) [PMID 16284124, 22034500]; ENO2 (IntAct) [PMID 16284124, 16429126]; FPR1 (IntAct) [PMID 16284124]; HEM1 (IntAct) [PMID 22034500]; IDH1 (IntAct) [PMID 22034500]; IDH2 (IntAct) [PMID 22034500]; LCD1 (IntAct) [PMID 16429126]; LEU1 (IntAct) [PMID 16284124, 22034500].
PGK1 interacts with LSM1 (BioGRID) [PMID 17513695, 23222640]; LSM2 (BioGRID) [PMID 17513695]; LSM3 (BioGRID) [PMID 17513695]; LSM4 (BioGRID) [PMID 17513695]; LSM5 (BioGRID) [PMID 17513695]; LSM6 (BioGRID) [PMID 17513695]; LSM7 (BioGRID) [PMID 17513695]; MCM6 (BioGRID) [PMID 25172955]; MCM7 (BioGRID) [PMID 25172955]; MDH1 (IntAct) [PMID 22034500]; MED7 (IntAct/BioGRID) [PMID 11805826, 16429126]; MRM1 (IntAct) [PMID 22034500]; MRP1 (IntAct) [PMID 22034500]; MRPL15 (IntAct) [PMID 22034500]; MRPL17 (IntAct) [PMID 22034500]; MRPL23 (IntAct) [PMID 22034500]; MRPL28 (IntAct) [PMID 22034500]; MRPL3 (IntAct) [PMID 22034500]; MRPL35 (IntAct) [PMID 22034500]; MRPL49 (IntAct) [PMID 22034500]; MRPL51 (IntAct) [PMID 22034500]; MRPS35 (IntAct) [PMID 22034500]; MRPS9 (IntAct) [PMID 22034500]; MSH2 (IntAct) [PMID 16429126]; MSH3 (IntAct) [PMID 16429126].
PGK1 interacts with MSH6 (IntAct) [PMID 16429126]; NAB2 (BioGRID) [PMID 19840948]; NRD1 (IntAct) [PMID 21460797]; OLA1 (IntAct) [PMID 16284124]; PAB1 (IntAct) [PMID 16284124]; RAD51 (IntAct) [PMID 16429126]; RAD52 (IntAct) [PMID 16429126]; RPF2 (IntAct/BioGRID) [PMID 21926967]; RPL13A (IntAct) [PMID 16284124, 22034500]; RPL32 (IntAct) [PMID 22034500]; RPL5 (IntAct) [PMID 16284124]; RPN1 (IntAct/BioGRID) [PMID 16284124, 18757749]; RPN2 (IntAct) [PMID 16284124]; RPS17A (IntAct) [PMID 16429126]; RPS2 (IntAct) [PMID 16284124]; RPS27A (IntAct) [PMID 16284124]; RPS5 (IntAct) [PMID 22034500]; RRP12 (IntAct) [PMID 16429126]; SDH1 (IntAct) [PMID 22034500]; SEC63 (IntAct) [PMID 19536198]; SEM1 (IntAct) [PMID 16284124]; SSA1 (IntAct/BioGRID) [PMID 16284124, 19536198, 23217712, 23928302]; SSA2 (IntAct) [PMID 16284124, 16429126, 22034500]; TAL1 (IntAct) [PMID 16284124]; TIF1 (IntAct) [PMID 16284124, 22034500].
PGK1 interacts with TOM1 (BioGRID) [PMID 27552055]; TPI1 (IntAct) [PMID 16429126, 22034500].